# negative regulation of protein folding

Organism: Mus musculus
Source: Gene Ontology annotations
Aspect: biological process
Evidence codes: IEA electronic annotation; ISO sequence orthology

Any process that stops, prevents or reduces the frequency, rate or extent of protein folding.

Genes annotated directly (3):
- Pdcd5 (programmed cell death 5): involved in, ISO
- Pdcl3 (phosducin-like 3): involved in, IEA; ISO
- Mettl21a (methyltransferase 21A, HSPA lysine): involved in, IEA; ISO

Further genes annotated to more specific terms (4):
- Pdcl (phosducin-like)
- Snrnp70 (small nuclear ribonucleoprotein 70 (U1))
- Hdac4 (histone deacetylase 4)
- Bag5 (BCL2-associated athanogene 5)

Identifier: GO:1903333
Synonyms: down regulation of protein folding; down-regulation of protein folding; downregulation of protein folding
Parent terms: is a negative regulation of cellular process; is a regulation of protein folding
Regulates: negatively regulates protein folding
Child terms with annotated genes: negative regulation of protein refolding (4)
